Set: phosducin
Species: Homo sapiens
Database: Harmonizome dataset GeneRIF Biological Term Annotations
Set type: biological term
Association: gene-biological term associations from literature-supported statements describing functions of genes
Measurement: association by literature curation

Genes (8):
- UBE2I (ubiquitin conjugating enzyme E2 I)
- SUMO1 (small ubiquitin like modifier 1)
- UBE2L3 (ubiquitin conjugating enzyme E2 L3)
- SAE1 (SUMO1 activating enzyme subunit 1)
- YWHAQ (tyrosine 3-monooxygenase/tryptophan 5-monooxygenase activation protein theta)
- PDC (phosducin)
- UBE2D3 (ubiquitin conjugating enzyme E2 D3)
- ACTB (actin beta)
